Organism: Canis lupus familiaris
Source: Gene Ontology annotations
Aspect: biological process
Evidence codes: IEA electronic annotation

Genes annotated directly (2):
- SCN10A (sodium voltage-gated channel alpha subunit 10): involved in, IEA
- SCN5A (sodium voltage-gated channel alpha subunit 5): involved in, IEA

Further genes annotated to more specific terms (2):
CACNA2D1, KCNA5

GO term: bundle of His cell action potential
An action potential that occurs in a bundle of His cell.
Identifier: GO:0086043
Synonyms: bundle of His cardiac muscle cell action potential
Parent terms: is a cardiac muscle cell action potential; part of bundle of His cell to Purkinje myocyte signaling
Child terms with annotated genes: membrane depolarization during bundle of His cell action potential (2); membrane repolarization during bundle of His cell action potential (1)
